# DEPDC1B

Organism: Homo sapiens
Source: miEAA, NPInter mature

microRNAs (70):
hsa-miR-208a-3p, hsa-miR-101-3p, hsa-miR-27a-3p, hsa-miR-424-3p, hsa-miR-548a-3p, hsa-miR-506-3p, hsa-miR-4465, hsa-miR-143-3p, hsa-miR-590-3p, hsa-miR-216a-3p, hsa-miR-924, hsa-miR-3681-3p, hsa-miR-1244, hsa-miR-1297, hsa-miR-1264, hsa-miR-374a-3p, hsa-miR-30e-3p, hsa-miR-548d-3p, hsa-miR-548g-3p, hsa-miR-4272, hsa-miR-548l, hsa-miR-3190-5p, hsa-miR-30a-3p, hsa-miR-15b-3p, hsa-miR-107,
hsa-miR-665, hsa-miR-588, hsa-miR-1299, hsa-miR-103a-2-5p, hsa-miR-26b-3p, hsa-miR-3129-5p, hsa-miR-582-3p, hsa-miR-1251-5p, hsa-miR-1243, hsa-miR-497-3p, hsa-miR-15a-3p, hsa-miR-199a-3p, hsa-miR-27b-3p, hsa-miR-222-3p, hsa-miR-511-5p, hsa-miR-499a-3p, hsa-miR-548u, hsa-miR-128-3p, hsa-miR-194-5p, hsa-miR-1301-3p, hsa-miR-199b-3p, hsa-miR-124-3p, hsa-miR-208b-3p, hsa-miR-3140-3p, hsa-miR-888-3p,
hsa-miR-26a-2-3p, hsa-miR-3130-3p, hsa-miR-802, hsa-miR-373-3p, hsa-miR-548e-3p, hsa-miR-30d-3p, hsa-miR-936, hsa-miR-4282, hsa-miR-520f-3p, hsa-miR-548f-3p, hsa-miR-3120-3p, hsa-miR-205-3p, hsa-miR-616-3p, hsa-miR-933, hsa-miR-374b-3p, hsa-miR-875-3p, hsa-miR-548x-3p, hsa-miR-96-3p, hsa-miR-539-5p, hsa-miR-548s
